Organism: Homo sapiens
Source: Enrichr library Jensen COMPARTMENTS
Set type: proteins located in a subcellular compartment
Resource: http://compartments.jensenlab.org/

Genes (78):
ACVR1 ACVR1B ACVR1C AKAP4 ATG13 BCCIP CAB39 CCNA1 CCNA2 CCNC CCND1 CCND2 CCND3 CCNE1 CCNE2 CCNH CCNL1 CCNL2 CCNQ CCNT1 CCNT2 CCNY CDK12 CDK13 CDK14
CDK2 CDK4 CDK6 CDK7 CDK9 CDKN1A CDKN2D CHUK CKS1B CKS1BP7 CKS2 ENG ERC1 ERCC2 ERCC3 ERN1 GTF2H1 GTF2H2 GTF2H3 GTF2H4 IKBKB IKBKG INSR IRS1 MAP3K5
MMS19 MNAT1 NEK10 PHKA1 PHKA2 PHKB PHKG1 PHKG2 PRKAA1 PRKAA2 PRKAB1 PRKAB2 PRKACA PRKACB PRKAG1 PRKAG2 PRKAG3 PRKAR1A PRKAR1B PRKAR2A PRKAR2B PYCARD PYDC1 RB1CC1 SESN2
TGFBR1 TGFBR2 ULK1

Set: Protein kinase complex
